# atrioventricular septal defect

Organism: Saccharomyces cerevisiae S288C
Source: Alliance of Genome Resources disease annotations
Evidence codes: IEA electronic annotation

A congenital heart septal defect characterized by an abnormal or inadequate fusion of the superior and inferior endocardial cushions with the mid portion of the atrial septum and the muscular portion of the ventricular septum, thus allowing extra blood to circulate the lungs.

Associated genes (2):
- GAT1 (Gat1p): implicated via orthology, IEA based on GATA4 (Hsa), GATA6 (Hsa)
- GZF3 (Gzf3p): implicated via orthology, IEA based on GATA4 (Hsa), GATA6 (Hsa)

Identifier: DOID:0050651
Synonyms: Atrioventricular Canal Defect; AVCD; AVC defect; AVSD; ECD; endocardial cushion defect
Parent terms: is a ventricular septal defect; is a atrial heart septal defect
